# oxidoreductase activity, acting on the CH-CH group of donors, NAD or NADP as acceptor

Organism: Rattus norvegicus
Source: Gene Ontology annotations
Aspect: molecular function
Evidence codes: IEA electronic annotation; ISO sequence orthology; ISS sequence or structural similarity

Catalysis of an oxidation-reduction (redox) reaction in which a CH-CH group acts as a hydrogen or electron donor and reduces NAD or NADP.

Genes annotated directly (4):
- Dhcr7 (7-dehydrocholesterol reductase): enables, IEA; ISO
- Bdh2 (3-hydroxybutyrate dehydrogenase 2): enables, ISS; ISO
- Srd5a3 (steroid 5 alpha-reductase 3): enables, ISS; ISO
- Dhcr24 (24-dehydrocholesterol reductase): enables, IEA; ISO

Genes annotated directly: enables, IEA (5):
AABR07021955.1, Ptgr1, Tm7sf2, Lbr, Ptgr2

Further genes annotated to more specific terms (29):
- Dhdh (dihydrodiol dehydrogenase)
- Akr1c3 (aldo-keto reductase family 1, member C3)
- Tecr (trans-2,3-enoyl-CoA reductase)
- Akr1b1 (aldo-keto reductase family 1 member B1)
- Decr1 (2,4-dienoyl-CoA reductase 1)
- Ptges2 (prostaglandin E synthase 2)
- Srd5a1 (steroid 5 alpha-reductase 1)
- Tecrl (trans-2,3-enoyl-CoA reductase-like)
- Akr1d1 (aldo-keto reductase family 1, member D1)
- Dus4l (dihydrouridine synthase 4-like)
- Mecr (mitochondrial trans-2-enoyl-CoA reductase)
- Akr1c1 (aldo-keto reductase family 1, member C1)
- Pecr (peroxisomal trans-2-enoyl-CoA reductase)
- Decr2 (2,4-dienoyl-CoA reductase 2)
- Tecrl2 (trans-2,3-enoyl-CoA reductase like 2)
- Ptgr3 (prostaglandin reductase 3)
- Dus3l (dihydrouridine synthase 3-like)
- Dus2 (dihydrouridine synthase 2)
- Dus1l (dihydrouridine synthase 1-like)
- Fasn (fatty acid synthase)
- Cyp2s1 (cytochrome P450, family 2, subfamily s, polypeptide 1)
- Akr1c2 (aldo-keto reductase family 1, member C2)
- Blvra (biliverdin reductase A)
- Dhrsx (dehydrogenase/reductase X-linked)
- ENSRNOG00000064875
- Dpyd (dihydropyrimidine dehydrogenase)
- Srd5a2 (steroid 5 alpha-reductase 2)
- Blvrb (biliverdin reductase B)
- Tbxas1 (thromboxane A synthase 1)

Identifier: GO:0016628
Parent terms: is a oxidoreductase activity, acting on the CH-CH group of donors
Child terms with annotated genes: Delta24(24-1) sterol reductase activity (1); biliverdin reductase [NAD(P)H] activity (3); 2,4-dienoyl-CoA reductase (NADPH) activity (2); enoyl-[acyl-carrier-protein] reductase [NAD(P)H] activity (2); dihydropyrimidine dehydrogenase (NADP+) activity (1); cis-1,2-dihydro-1,2-dihydroxynaphthalene dehydrogenase activity (1); trans-2-enoyl-CoA reductase (NADPH) activity (3); 2-alkenal reductase [NAD(P)H] activity (1); enone reductase activity (5); 12-hydroxyheptadecatrienoic acid synthase activity (3); trans-1,2-dihydrobenzene-1,2-diol dehydrogenase activity (3); 15-oxoprostaglandin 13-reductase [NAD(P)+] activity (3); 7-dehydrocholesterol reductase activity (1); Delta14-sterol reductase activity (3); Delta24-sterol reductase activity (1); very-long-chain enoyl-CoA reductase activity (3); RNA dihydrouridine synthase activity (4); polyprenol dehydrogenase (NAD+) activity (1); dolichal reductase (NADPH) activity (1); polyprenal reductase activity (1)
